Organism: Homo sapiens
Source: miEAA, miRTarBase mature

microRNAs (50):
hsa-miR-1273h-5p, hsa-miR-1285-3p, hsa-miR-1288-5p, hsa-miR-141-3p, hsa-miR-149-3p, hsa-miR-1827, hsa-miR-1910-3p, hsa-miR-192-5p, hsa-miR-196a-3p, hsa-miR-200a-3p, hsa-miR-217-5p, hsa-miR-27b-3p, hsa-miR-30b-3p, hsa-miR-30c-1-3p, hsa-miR-30c-2-3p, hsa-miR-3122, hsa-miR-3187-5p, hsa-miR-3689a-3p, hsa-miR-3689b-3p, hsa-miR-3689c, hsa-miR-383-3p, hsa-miR-3913-5p, hsa-miR-4433a-3p, hsa-miR-450a-1-3p, hsa-miR-4514,
hsa-miR-4692, hsa-miR-4728-5p, hsa-miR-4768-3p, hsa-miR-5189-5p, hsa-miR-532-5p, hsa-miR-603, hsa-miR-6089, hsa-miR-612, hsa-miR-6511a-5p, hsa-miR-6513-5p, hsa-miR-661, hsa-miR-6779-5p, hsa-miR-6780a-5p, hsa-miR-6785-5p, hsa-miR-6788-5p, hsa-miR-6799-5p, hsa-miR-6808-5p, hsa-miR-6860, hsa-miR-6883-5p, hsa-miR-6893-5p, hsa-miR-7106-5p, hsa-miR-769-5p, hsa-miR-887-5p, hsa-miR-939-3p, hsa-miR-940

microRNA set: TRAPPC2B
